Organism: Mus musculus
Source: Mouse Genome Informatics, Mammalian Phenotype annotations of single-gene genotypes

Genes whose perturbation gives this phenotype (22):
- Ephb2 (Eph receptor B2): Ephb2<tm1Paw>/Ephb2<tm1Paw> PMID:10839360
- Pou4f3 (POU domain, class 4, transcription factor 3): Pou4f3<tm1Whk>/Pou4f3<tm1Whk> PMID:11807038; Pou4f3<tm1.1(HBEGF)Jsto>/Pou4f3<+> PMID:23100430
- Pou3f4 (POU domain, class 3, transcription factor 4): Pou3f4<sdl>/Pou3f4<sdl> PMID:23606368
- Kcne1 (potassium voltage-gated channel, Isk-related subfamily, member 1): Kcne1<tm1Sfh>/Kcne1<tm1Sfh> PMID:15243133
- Gfi1 (growth factor independent 1 transcription repressor): Gfi1<tm1Tmo>/Gfi1<tm1Tmo> PMID:15254021; Gfi1<tm4Tmo>/Gfi1<tm4Tmo> PMID:16397623
- Ankfn1 (ankyrin-repeat and fibronectin type III domain containing 1): Ankfn1<nmf9>/Ankfn1<nmf9> PMID:26131556
- S1pr2 (sphingosine-1-phosphate receptor 2): S1pr2<tm1Ajml>/S1pr2<tm1Ajml> PMID:16945494
- Zpld1 (zona pellucida like domain containing 1): Zpld1<cwh>/Zpld1<cwh> PMID:31455802; Zpld1<sprl>/Zpld1<sprl> PMID:31455802
- Ireb2 (iron responsive element binding protein 2): Ireb2<tm1Roua>/Ireb2<tm1Roua> PMID:11175792
- Csf1 (colony stimulating factor 1 (macrophage)): Csf1<op>/Csf1<op> PMID:8045348
- pwhl: pwhl/pwhl
- Nr4a3 (nuclear receptor subfamily 4, group A, member 3): Nr4a3<tm1Omc>/Nr4a3<tm1Omc> PMID:11784868
- Eps8l2 (EPS8-like 2): Eps8l2<tm1Wma>/Eps8l2<tm1Wma> PMID:23918390
- Espn (espin): Espn<je>/Espn<je> PMID:12209292
- Atp2b2 (ATPase, Ca++ transporting, plasma membrane 2): Atp2b2<Obv>/Atp2b2<Obv> PMID:18974863
- Grxcr1 (glutaredoxin, cysteine rich 1): Grxcr1<pi>/Grxcr1<pi>; Grxcr1<pi-2J>/Grxcr1<pi-2J> PMID:20137774; Grxcr1<pi-3J>/Grxcr1<pi-3J> PMID:20137774
- Myo6 (myosin VI): Myo6<chl>/Myo6<chl> PMID:23485424
- Otop1 (otopetrin 1): Otop1<tm1Dor>/Otop1<tm1Dor> PMID:20554841
- Cdh23 (cadherin related 23 (otocadherin)): Cdh23<v-3J>/Cdh23<+> PMID:11750125
- Pcdh15 (protocadherin 15): Pcdh15<av-3J>/Pcdh15<av-3J> PMID:15952048; Pcdh15<av-2J>/Pcdh15<av-2J> PMID:15952048
- Tmprss3 (transmembrane protease, serine 3): Tmprss3<m1Ingm>/Tmprss3<m1Ingm> PMID:21454591
- Slc26a4 (solute carrier family 26, member 4): Slc26a4<tm1Egr>/Slc26a4<tm1Egr> PMID:11152663; Slc26a4<loop>/Slc26a4<loop> PMID:20442411; Slc26a4<tm1.1Dontu>/Slc26a4<tm1.1Dontu> PMID:21811566; 1 more

Further genes annotated to more specific terms (29):
- Ahr (aryl-hydrocarbon receptor)
- Ap3d1 (adaptor-related protein complex 3, delta 1 subunit)
- Bloc1s5 (biogenesis of lysosomal organelles complex-1, subunit 5, muted)
- Bloc1s6 (biogenesis of lysosomal organelles complex-1, subunit 6, pallidin)
- Bmp4 (bone morphogenetic protein 4)
- Clrn1 (clarin 1)
- Coch (cochlin)
- cosa
- Ctnna2 (catenin alpha 2)
- Cyba (cytochrome b-245, alpha polypeptide)
- Grid2 (glutamate receptor, ionotropic, delta 2)
- Grxcr2 (glutaredoxin, cysteine rich 2)
- Hr (Hr, lysine demethylase and nuclear receptor corepressor)
- Kcna10 (potassium voltage-gated channel, shaker-related subfamily, member 10)
- Lyst (lysosomal trafficking regulator)
- Mbp (myelin basic protein)
- Myo7a (myosin VIIA)
- Nox3 (NADPH oxidase 3)
- Qki (quaking, KH domain containing RNA binding)
- Slc30a4 (solute carrier family 30 (zinc transporter), member 4)
- Slc4a11 (solute carrier family 4, sodium bicarbonate transporter-like, member 11)
- Slitrk2 (SLIT and NTRK-like family, member 2)
- Slitrk6 (SLIT and NTRK-like family, member 6)
- Sobp (sine oculis binding protein)
- Sptbn4 (spectrin beta, non-erythrocytic 4)
- Tmie (transmembrane inner ear)
- Ush1g (USH1 protein network component sans)
- Wnt1 (WNT family member 1)
- Zic3 (zinc finger protein of the cerebellum 3)

Phenotype: abnormal vestibular system physiology
any functional anomaly of the sensory system responsible for the sense of head position and movement of the body through space; such anomalies may result in impaired balance, dizziness, poor regulation of postural muscle tone and inability to detect quick movements of the head
Identifier: MP:0004742
Parent terms: is a abnormal ear physiology
Child terms with annotated genes: abnormal linear vestibular evoked potential (30); abnormal vestibuloocular reflex (11); abnormal vestibulocollic reflex (1)
